Organism: Homo sapiens
Source: DisGeNET, all sources
Class: Disease or Syndrome

Score 0.3 or more (1):
- VMA21 (vacuolar ATPase assembly factor VMA21)

Score below 0.1, mostly text-mined (13):
LAMP2, VCP, GNE, ACTA1, B2M, CASQ1, CLN3, EMD, PYGM, SQSTM1, DNAJB6, TRIM32, HSPB8

Disease: X-linked myopathy with excessive autophagy
UMLS: C1839615
